# operant conditioning (GO:0035106)

Organism: Drosophila melanogaster
Source: FlyEnrichr library GO Biological Process GeneRIF Predicted zscore
Set type: genes predicted for the term from their co-expression with genes already linked to it

Genes (50):
crb, zld, retn, CtBP, Mad, SuUR, Spt6, MED24, fz, Apc2, Doc2, milt, chn, trn, tor, Cdc6, Dcp-1, Cnot4, ed, Atg17, Cp190, pcs, Su(H), Srrm1, Utx,
psq, Tl, ago, cact, lov, sca, Sfmbt, Kdm5, jing, chif, Drep2, hb, cno, kuk, ck, Sxl, Top2, shg, lola, mol, Gug, CycE, pyd, sdk, siz
